NOX4 (Homo sapiens): relations recorded in MSigDB transcription factor motif sets

NOX4 has its expression controlled by FOXO4; PAX6; SRY.